Organism: Caenorhabditis elegans
Source: WormBase anatomy annotations

Genes expressed here (16):
- nas-31 (Zinc metalloproteinase nas-31): WBPaper00035910 | enriched, WBPaper00065841
- inx-9 (Innexin): WBPaper00034741
- daf-6 (SSD domain-containing protein): WBPaper00025237 | enriched, WBPaper00065841
- unc-73 (CRAL-TRIO domain-containing protein;DH domain-containing protein;Rho guanine nucleotide exchange factor 26;Triple functional domain protein): WBPaper00003027
- daf-14 (Smad-related protein daf-14): WBPaper00003883
- inx-13 (Innexin): WBPaper00034741
- unc-9 (Innexin;Innexin unc-9): WBPaper00034741
- nas-11 (Zinc metalloproteinase nas-11): WBPaper00035910 | enriched, WBPaper00065841
- trak-1 (HAP1 N-terminal domain-containing protein): WBPaper00031987
- ztf-16 (Zinc finger protein ztf-16): WBPaper00040681 | enriched, WBPaper00065841
- toh-1 (Zinc metalloproteinase nas-26): WBPaper00035910 | enriched, WBPaper00065841
- cog-1 (Homeobox domain-containing protein): WBPaper00005610
- unc-71 (Disintegrin and metalloproteinase domain-containing protein unc-71): WBPaper00002626
- sma-1 (Spectrin beta chain): WBPaper00066745
- igcm-1 (B-cell receptor CD22-like): WBPaper00033047 | enriched, WBPaper00065841
- ced-7 (ABC transporter ced-7;ABC transporter domain-containing protein): WBPaper00003091

Genes expressed here: enriched, WBPaper00065841 (383):
C02F5.14 dbd-17 abch-1 F13D11.4 twk-25 R09H10.7 spig-13 col-97 fmo-2 Y42A5A.1 phlp-2 nhr-25 grd-16 F57G12.2 best-4 F59B10.4 nas-37 dbd-14 B0410.3 C35A11.2 C15F1.2 col-61 C49H3.16 F58E6.13 atf-8
F49H12.7 C56E10.3 cpg-23 M03F4.6 Y42A5A.3 T04F3.1 twk-36 ptr-11 cpn-2 C08F11.1 glt-1 dpt-1 ceh-43 ZK84.1 W01A8.6 col-154 grd-12 ugt-11 mab-7 R102.11 H03E18.1 T24C2.5 C25E10.4 H10E21.4 che-14
col-68 bus-24 dbd-15 F18E3.13 F18E9.4 xxxp-1 sta-2 agmo-1 idpc-2 ugt-49 abu-13 dbd-5 hil-7 cutl-12 col-69 F55F8.8 sre-18 sem-2 skpo-1 K02G10.15 dbd-7 amt-1 nssp-48 lips-15 R03H10.2
B0403.5 hpo-36 C06A12.19 spp-13 W03F9.4 F39D8.3 hhat-1 Y71G12B.17 Y105C5A.8 svct-1 M88.4 K01A2.5 lact-8 C18D11.1 C07E3.10 col-14 cyp-13A12 sru-27 ceh-37 let-4 C05D12.1 ceh-30 T19B10.12 T16G1.2 bed-3
nas-7 Y32G9B.1 C05D9.4 dhs-16 lips-7 W06G6.9 ltd-1 col-89 cutl-20 C39E9.8 hmit-1.2 F57F5.3 nhr-5 rom-2 F44F4.3 dpy-13 F36H1.11 hum-4 Y53F4B.27 F12E12.12 gna-2 dhs-2 str-143 qua-1 C30G12.4
C06E7.4 C34C12.6 col-48 dbd-8 col-186 col-34 hda-5 ptr-10 rei-1 ptr-2 col-150 lin-42 Y48G8AL.16 ugt-8 mam-5 ugt-12 lgc-21 C11G10.1 T09F5.12 Y62E10A.19 F55H12.2 F33A8.7 col-174 Y43C5A.3 T23E7.6
col-109 grl-12 C01B10.11 grl-18 B0228.1 suro-1 fkb-7 let-23 col-111 cutl-8 cpg-22 catp-3 cyp-13A10 inx-12 srt-29 ZK1290.14 ctsa-3.2 ptr-18 F44D12.2 F10D11.4 T12B3.2 ugt-9 ttm-2 dpy-31 Y105C5A.25
col-105 W02F12.8 K09H9.8 gldi-7 paqr-3 tag-250 twk-33 AC3.5 dyf-4 ptr-12 oat-1 rdy-2 cutl-29 W06A11.1 C11H1.5 C06G1.1 mlt-8 ugt-28 hex-2 R03A10.5 spi-1 fmo-4 nsy-4 fshr-1 lpr-6
lpr-4 T08B2.11 Y55B1BL.1 F56B3.2 lpr-1 sqt-3 cutl-4 W06G6.10 Y32H12A.1 ptr-8 B0303.11 F32D8.7 his-40 F44A2.3 Y54F10AM.6 W06G6.20 mltn-13 nhr-44 str-31 fbxa-157 T08G11.2 C52G5.2 Y105C5B.5 ges-1 C09G9.5
Y105E8A.13 zipt-2.2 T22C8.6 col-113 jud-4 mlt-9 lgc-27 C34D1.4 T19A5.3 cutl-17 F33D4.6 ptr-4 mlt-3 ptr-15 lips-3 cdh-3 abu-12 klo-1 best-18 txdc-12.1 Y32B12A.4 cuti-1 C04E12.4 noah-2 R05G9R.1
dex-1 bus-10 F11A5.18 ptr-17 R08A2.5 ZC412.10 Y45F10D.14 T17H7.7 lpr-3 rig-4 dhs-20 nas-8 T20F5.4 C26B9.3 fasn-1 dbd-9 lips-9 grh-1 C16B8.2 mua-3 F59B10.5 ttbk-8.1 F45E4.5 F35C11.6 col-173
M03E7.2 F10E9.11 Y39C12A.10 C48E7.1 T13C2.2 wrt-6 gst-44 atf-2 gst-23 his-38 lin-26 K12G11.6 let-653 snf-12 F56D3.1 Y38H6A.5 lipl-6 mboa-1 F10D11.6 lips-10 ram-5 ddo-3 lon-8 blmp-1 R02E4.3
C33A12.19 twk-34 lin-31 cutl-24 chil-2 cutl-21 gst-2 acn-1 gst-12 catp-1 ptr-1 Y15E3A.4 ptr-14 cyp-33C4 elf-1 eat-20 dhs-5 cnc-10 R09H10.1 acs-3 R07E5.4 C54G4.3 T28C12.2 Y110A2AL.4 ZK669.3
Y7A9A.1 F38B7.2 C11H1.9 F01D5.6 lact-6 B0393.5 lpr-5 aagr-4 ref-2 linc-84 Y46G5A.29 Y43F8B.15 srh-136 Y46H3C.7 T19B10.2 Y57G11C.38 col-33 F41D9.2 ptr-16 cutl-9 F44B9.10 spp-2 mam-8 Y71G12B.25 pugs-4
C08G9.2 col-177 pqn-35 T06D8.10 T19H12.3 cutl-28 faah-1 hmit-1.3 spig-9 ZK418.2 C36B7.5 Y48G8AL.12 ZK154.1 cest-24 gst-20 nas-13 Y25C1A.2 F46G11.2 F59F5.7 F44E2.4 fezf-1 abcx-1 nhr-53 K03H9.3 ttr-30
W09G12.10 nlp-24 oac-46 F52E1.5 lin-12 Y18H1A.9 srsx-34 clec-139

Structure: PHshL
Phasmid sheath
Identifier: WBbt:0004116
Parent terms: is a phasmid sheath cell; part of lumbar ganglion left; part of phasmid left sensillum
